Organism: Homo sapiens
Source: Harmonizome dataset DisGeNET Gene-Disease Associations
Set type: disease
Association: gene-disease associations curated from genetic association studies
Measurement: genetic association by data aggregation from genome-wide association and other genetic association studies

Genes (16):
BMP4, CGA, COL11A1, COL11A2, COL2A1, COL9A1, COL9A2, COL9A3, LOXL3, LRP2, PLXNA2, RPS6KA3, SULT2A1, TECTA, WRN, ZAP70

Gene list: Stickler Syndrome (Disorder)
Link: https://www.disgenet.org/browser/0/1/0/C0265253
